Compound: CATEQUENTINIB
Species: Homo sapiens
Database: DGIdb

Targets (4):
- FGFR1 (fibroblast growth factor receptor 1): inhibitor; GuideToPharmacology
- FLT1 (fms related receptor tyrosine kinase 1): inhibitor; GuideToPharmacology
- FLT4 (fms related receptor tyrosine kinase 4): inhibitor; GuideToPharmacology
- KDR (kinase insert domain receptor): inhibitor; GuideToPharmacology
